Organism: Rattus norvegicus
Source: Rat Genome Database, Mammalian Phenotype annotations

Genes whose perturbation gives this phenotype (3):
- Tbc1d1 (TBC1 domain family member 1): PMID:28808062
- Bscl2 (BSCL2 lipid droplet biogenesis associated, seipin): PMID:25934999
- Pink1 (PTEN induced kinase 1): PMID:25421206

Phenotype: increased oxygen consumption
greater than the normal rate at which oxygen enters the blood from alveolar gas; this is equal in the steady state to the consumption of oxygen by tissue metabolism throughout the body
Identifier: MP:0005289
Parent terms: is a abnormal oxygen consumption
